Organism: Dictyostelium discoideum
Source: Gene Ontology annotations
Aspect: cellular component
Evidence codes: HDA high-throughput direct assay; IBA biological aspect of ancestor; IDA direct assay; IEA electronic annotation; TAS traceable author statement

Genes annotated directly (133):
- abnB (hypothetical protein): located in, HDA (existence overlaps slug development involved in sorocarp development) PMID:26152465
- abnC (hypothetical protein): located in, HDA (existence overlaps slug development involved in sorocarp development) PMID:26152465
- abpA (actin binding protein A): located in, IDA (existence overlaps slug development involved in sorocarp development) PMID:26152465
- abpC (actin binding protein): located in, HDA (existence overlaps slug development involved in sorocarp development) PMID:26152465
- aco2 (aconitase, mitochondrial): located in, HDA (existence overlaps slug development involved in sorocarp development) PMID:26152465
- act18 (hypothetical protein): located in, HDA (existence overlaps slug development involved in sorocarp development) PMID:26152465
- ancA (ADP/ATP translocase): located in, HDA (existence overlaps slug development involved in sorocarp development) PMID:26152465
- arcA (actin related protein 2/3 complex, 41 kDa subunit): located in, HDA (existence overlaps slug development involved in sorocarp development) PMID:26152465
- argE (acetylornithine deacetylase): located in, HDA (existence overlaps slug development involved in sorocarp development) PMID:26152465
- atp1: located in, HDA (existence overlaps slug development involved in sorocarp development) PMID:26152465
- atp9: located in, HDA (existence overlaps slug development involved in sorocarp development) PMID:26152465
- cad2 (hypothetical protein): located in, HDA (existence overlaps slug development involved in sorocarp development) PMID:26152465
- cadA (calcium-dependent cell adhesion molecule-1): located in, IDA (existence overlaps slug development involved in sorocarp development) PMID:26152465
- calA (hypothetical protein): located in, IDA (existence overlaps slug development involved in sorocarp development) PMID:22391412
- cap (cyclase associated protein): located in, HDA (existence overlaps slug development involved in sorocarp development) PMID:26152465
- cbpD2 (calcium-binding protein): located in, HDA (existence overlaps slug development involved in sorocarp development) PMID:26152465
- cbpG (calcium-binding protein): located in, HDA (existence overlaps slug development involved in sorocarp development) PMID:26152465
- colC (Cna B-type domain-containing protein): located in, HDA (existence overlaps slug development involved in sorocarp development) PMID:26152465
- corA (WD-40 repeat-containing protein): located in, HDA (existence overlaps slug development involved in sorocarp development) PMID:26152465
- cryS (crystal protein): located in, HDA (existence overlaps slug development involved in sorocarp development) PMID:26152465
- csbB (contact site B protein): located in, HDA (existence overlaps slug development involved in sorocarp development) PMID:26152465
- csbC (contact site B protein): located in, HDA (existence overlaps slug development involved in sorocarp development) PMID:26152465
- DDB_G0267546 (hypothetical protein): located in, HDA (existence overlaps slug development involved in sorocarp development) PMID:26152465
- DDB_G0267918 (hypothetical protein): located in, HDA (existence overlaps slug development involved in sorocarp development) PMID:26152465
- DDB_G0270488 (hypothetical protein): located in, IEA
- DDB_G0272094 (hypothetical protein): located in, HDA (existence overlaps slug development involved in sorocarp development) PMID:26152465
- DDB_G0276821 (aldehyde dehydrogenase): located in, HDA (existence overlaps slug development involved in sorocarp development) PMID:26152465
- DDB_G0276969 (hypothetical protein): located in, HDA (existence overlaps slug development involved in sorocarp development) PMID:26152465
- DDB_G0277615 (ADF/cofilin-like domain-containing protein): located in, HDA (existence overlaps slug development involved in sorocarp development) PMID:26152465
- DDB_G0279449 (villin headpiece domain-containing protein): located in, HDA (existence overlaps slug development involved in sorocarp development) PMID:26152465
- DDB_G0279681 (calcium-binding EF-hand domain-containing protein): located in, HDA (existence overlaps slug development involved in sorocarp development) PMID:26152465
- DDB_G0282575 (RabGAP/TBC domain-containing protein): located in, HDA (existence overlaps slug development involved in sorocarp development) PMID:26152465
- DDB_G0286219 (CHR group protein): located in, HDA (existence overlaps slug development involved in sorocarp development) PMID:26152465
- DDB_G0289693 (hypothetical protein): located in, HDA (existence overlaps slug development involved in sorocarp development) PMID:26152465
- DDB_G0290593 (hypothetical protein): located in, HDA (existence overlaps slug development involved in sorocarp development) PMID:26152465
- dscA-1 (discoidin I, A chain): located in, HDA (existence overlaps slug development involved in sorocarp development) PMID:26152465; IDA PMID:6240298
- dscA-2 (discoidin I, A chain): located in, HDA (existence overlaps slug development involved in sorocarp development) PMID:26152465; IDA PMID:6240298
- dscC-1 (discoidin I, C chain and B chain): located in, HDA (existence overlaps slug development involved in sorocarp development) PMID:26152465
- dscC-2 (discoidin I, C chain and B chain): located in, HDA (existence overlaps slug development involved in sorocarp development) PMID:26152465
- dscD-1 (discoidin I, D chain): located in, HDA (existence overlaps slug development involved in sorocarp development) PMID:26152465
- dscD-2 (discoidin I, D chain): located in, HDA (existence overlaps slug development involved in sorocarp development) PMID:26152465
- dscE (discoidin II): located in, HDA (existence overlaps slug development involved in sorocarp development) PMID:26152465
- ecmA: is active in, IBA | located in, HDA (existence overlaps slug development involved in sorocarp development) PMID:26152465; TAS PMID:8016318
- ecmB: is active in, IBA | located in, TAS PMID:8016318
- ecmC (cellulose-binding domain-containing protein): is active in, IBA | located in, IDA PMID:7729573
- ecmD (cellulose-binding domain-containing protein): is active in, IBA | located in, IDA PMID:7729573
- ecmF (cellulose-binding domain-containing protein): located in, HDA (existence overlaps slug development involved in sorocarp development) PMID:26152465
- efa1G (elongation factor 1 gamma): located in, HDA (existence overlaps slug development involved in sorocarp development) PMID:26152465
- efaAI (elongation factor 1 alpha): located in, HDA (existence overlaps slug development involved in sorocarp development) PMID:26152465
- efbA (elongation factor 2): located in, HDA (existence overlaps slug development involved in sorocarp development) PMID:26152465
- enoA (2-phospho-D-glycerate hydrolase): located in, HDA (existence overlaps slug development involved in sorocarp development) PMID:26152465
- fba (fructose 1,6-bisphosphate aldolase): located in, HDA (existence overlaps slug development involved in sorocarp development) PMID:26152465
- fttB (hypothetical protein): located in, HDA (existence overlaps slug development involved in sorocarp development) PMID:26152465
- glud1 (NAD-dependent glutamate dehydrogenase): located in, HDA (existence overlaps slug development involved in sorocarp development) PMID:26152465
- gpbB (hypothetical protein): located in, HDA (existence overlaps slug development involved in sorocarp development) PMID:26152465
- gpdA (NAD+-dependent glyceraldehyde phosphate dehydrogenase): located in, HDA (existence overlaps slug development involved in sorocarp development) PMID:26152465
- grlN (G-protein-coupled receptor family 3 protein 13): located in, HDA (existence overlaps slug development involved in sorocarp development) PMID:26152465
- H1 (calmodulin-binding protein): located in, HDA (existence overlaps slug development involved in sorocarp development) PMID:26152465
- H2Bv3 (histone H2B domain-containing protein): located in, HDA (existence overlaps slug development involved in sorocarp development) PMID:26152465
- H4a (histone H4): located in, HDA (existence overlaps slug development involved in sorocarp development) PMID:26152465
- H4b (histone H4): located in, HDA (existence overlaps slug development involved in sorocarp development) PMID:26152465
- hspB (heat shock cognate protein Hsc70-1): located in, HDA (existence overlaps slug development involved in sorocarp development) PMID:26152465
- hspD (heat shock protein Hsp90 family protein): located in, HDA (existence overlaps slug development involved in sorocarp development) PMID:26152465
- limE (LIM-type zinc finger-containing protein): located in, HDA (existence overlaps slug development involved in sorocarp development) PMID:26152465
- lpd (dihydrolipoamide dehydrogenase): located in, HDA (existence overlaps slug development involved in sorocarp development) PMID:26152465
- manD (hypothetical protein): located in, HDA (existence overlaps slug development involved in sorocarp development) PMID:26152465
- mdhB (malate dehydrogenase): located in, HDA (existence overlaps slug development involved in sorocarp development) PMID:26152465
- metK (S-adenosylmethionine synthetase): located in, HDA (existence overlaps slug development involved in sorocarp development) PMID:26152465
- mhcA (myosin II heavy chain): located in, HDA (existence overlaps slug development involved in sorocarp development) PMID:26152465
- mhsp70 (hypothetical protein): located in, HDA (existence overlaps slug development involved in sorocarp development) PMID:26152465
- mlcE (essential myosin light chain): located in, HDA (existence overlaps slug development involved in sorocarp development) PMID:26152465
- mvpB (major vault protein): located in, HDA (existence overlaps slug development involved in sorocarp development) PMID:26152465
- ndkM (NDP kinase): located in, HDA (existence overlaps slug development involved in sorocarp development) PMID:26152465
- pdi2 (protein disulfide isomerase): located in, HDA (existence overlaps slug development involved in sorocarp development) PMID:26152465
- pkiA (histidine triad family protein): located in, HDA (existence overlaps slug development involved in sorocarp development) PMID:26152465
- porA (hypothetical protein): located in, HDA (existence overlaps slug development involved in sorocarp development) PMID:26152465
- proA (profilin I): located in, HDA (existence overlaps slug development involved in sorocarp development) PMID:26152465
- proB (profilin II): located in, HDA (existence overlaps slug development involved in sorocarp development) PMID:26152465
- psiK (PA14 domain-containing protein): located in, HDA (existence overlaps slug development involved in sorocarp development) PMID:26152465
- psiM (PA14 domain-containing protein): located in, HDA (existence overlaps slug development involved in sorocarp development) PMID:26152465
- psmA5 (20S proteasome subunit alpha-5): located in, HDA (existence overlaps slug development involved in sorocarp development) PMID:26152465
- pspD (spore coat protein SP87): located in, HDA (existence overlaps slug development involved in sorocarp development) PMID:26152465
- rab1A (Rab GTPase): located in, HDA (existence overlaps slug development involved in sorocarp development) PMID:26152465
- ranA (GTP-binding nuclear protein Ran): located in, HDA (existence overlaps slug development involved in sorocarp development) PMID:26152465
- rapA (Ras GTPase): located in, HDA (existence overlaps slug development involved in sorocarp development) PMID:26152465
- rpl11 (S60 ribosomal protein L11): located in, HDA (existence overlaps slug development involved in sorocarp development) PMID:26152465
- rpl13 (S60 ribosomal protein L13): located in, HDA (existence overlaps slug development involved in sorocarp development) PMID:26152465
- rpl14 (S60 ribosomal protein L14): located in, HDA (existence overlaps slug development involved in sorocarp development) PMID:26152465
- rpl15-1 (S60 ribosomal protein L15): located in, HDA (existence overlaps slug development involved in sorocarp development) PMID:26152465
- rpl15-2 (S60 ribosomal protein L15): located in, HDA (existence overlaps slug development involved in sorocarp development) PMID:26152465
- rpl17 (S60 ribosomal protein L17): located in, HDA (existence overlaps slug development involved in sorocarp development) PMID:26152465
- rpl21 (S60 ribosomal protein L21): located in, HDA (existence overlaps slug development involved in sorocarp development) PMID:26152465
- rpl23 (S60 ribosomal protein L23): located in, HDA (existence overlaps slug development involved in sorocarp development) PMID:26152465
- rpl23a (S60 ribosomal protein L23a): located in, HDA (existence overlaps slug development involved in sorocarp development) PMID:26152465
- rpl27a (S60 ribosomal protein L27a): located in, HDA (existence overlaps slug development involved in sorocarp development) PMID:26152465
- rpl28 (hypothetical protein): located in, HDA (existence overlaps slug development involved in sorocarp development) PMID:26152465
- rpl3 (60S ribosomal protein L3): located in, HDA (existence overlaps slug development involved in sorocarp development) PMID:26152465
- rpl30 (S60 ribosomal protein L30): located in, HDA (existence overlaps slug development involved in sorocarp development) PMID:26152465
- rpl35a (S60 ribosomal protein L35a): located in, HDA (existence overlaps slug development involved in sorocarp development) PMID:26152465
- rpl4 (60S ribosomal protein L4): located in, HDA (existence overlaps slug development involved in sorocarp development) PMID:26152465
- rpl5 (60S ribosomal protein L5): located in, HDA (existence overlaps slug development involved in sorocarp development) PMID:26152465
- rpl6 (60S ribosomal protein L6): located in, HDA (existence overlaps slug development involved in sorocarp development) PMID:26152465
- rpl7 (S60 ribosomal protein L7): located in, HDA (existence overlaps slug development involved in sorocarp development) PMID:26152465
- rpl7a (60S ribosomal protein L7a): located in, HDA (existence overlaps slug development involved in sorocarp development) PMID:26152465
- rpl8 (60S ribosomal protein L8): located in, HDA (existence overlaps slug development involved in sorocarp development) PMID:26152465
- rpl9 (60S ribosomal protein L9): located in, HDA (existence overlaps slug development involved in sorocarp development) PMID:26152465
- rplP0 (60S acidic ribosomal protein P0): located in, HDA (existence overlaps slug development involved in sorocarp development) PMID:26152465
- rplP2 (60S acidic ribosomal protein P2): located in, HDA (existence overlaps slug development involved in sorocarp development) PMID:26152465
- rps12 (40S ribosomal protein S12): located in, HDA (existence overlaps slug development involved in sorocarp development) PMID:26152465
- rps14 (40S ribosomal protein S14): located in, HDA (existence overlaps slug development involved in sorocarp development) PMID:26152465
- rps15a (40S ribosomal protein S15a): located in, HDA (existence overlaps slug development involved in sorocarp development) PMID:26152465
- rps16 (40S ribosomal protein S16): located in, HDA (existence overlaps slug development involved in sorocarp development) PMID:26152465
- rps2 (ribosomal protein S2): located in, HDA (existence overlaps slug development involved in sorocarp development) PMID:26152465
- rps20 (40S ribosomal protein S20): located in, HDA (existence overlaps slug development involved in sorocarp development) PMID:26152465
- rps25 (40S ribosomal protein S25): located in, HDA (existence overlaps slug development involved in sorocarp development) PMID:26152465
- rps26 (40S ribosomal protein S26): located in, HDA (existence overlaps slug development involved in sorocarp development) PMID:26152465
- rps29 (40S ribosomal protein S29): located in, HDA (existence overlaps slug development involved in sorocarp development) PMID:26152465
- rps3 (40S ribosomal protein S3): located in, HDA (existence overlaps slug development involved in sorocarp development) PMID:26152465
- rps3a (40S ribosomal protein S3a): located in, HDA (existence overlaps slug development involved in sorocarp development) PMID:26152465
- rps4 (40S ribosomal protein S4): located in, HDA (existence overlaps slug development involved in sorocarp development) PMID:26152465
- rps5 (40S ribosomal protein S5): located in, HDA (existence overlaps slug development involved in sorocarp development) PMID:26152465
- rps6 (40S ribosomal protein S6): located in, HDA (existence overlaps slug development involved in sorocarp development) PMID:26152465
- rps8 (40S ribosomal protein S8): located in, HDA (existence overlaps slug development involved in sorocarp development) PMID:26152465
- rps9 (40S ribosomal protein S9): located in, HDA (existence overlaps slug development involved in sorocarp development) PMID:26152465
- rpsA (40S ribosomal protein SA): located in, HDA (existence overlaps slug development involved in sorocarp development) PMID:26152465
- sahA (AdoHyc hydrolase): located in, HDA (existence overlaps slug development involved in sorocarp development) PMID:26152465
- shmt1 (serine hydroxymethyltransferase): located in, HDA (existence overlaps slug development involved in sorocarp development) PMID:26152465
- sodA (superoxide dismutase): located in, HDA (existence overlaps slug development involved in sorocarp development) PMID:26152465
- tgrM1 (IPT/TIG domain-containing protein): located in, HDA (existence overlaps slug development involved in sorocarp development) PMID:26152465
- tipD (autophagy protein 16): located in, HDA (existence overlaps slug development involved in sorocarp development) PMID:26152465
- trxC (hypothetical protein): located in, HDA (existence overlaps slug development involved in sorocarp development) PMID:26152465
- ugpB (UDP-glucose pyrophosphorylase 2): located in, HDA (existence overlaps slug development involved in sorocarp development) PMID:26152465
- valS1 (valine-tRNA ligase): located in, HDA (existence overlaps slug development involved in sorocarp development) PMID:26152465

Genes annotated directly: is active in, IBA (53):
- celB (cellulase 270-11)
- DDB_G0268106 (hypothetical protein)
- DDB_G0268756 (hypothetical protein)
- DDB_G0269078 (hypothetical protein)
- DDB_G0270328 (hypothetical protein)
- DDB_G0270368 (hypothetical protein)
- DDB_G0271274 (hypothetical protein)
- DDB_G0271722 (hypothetical protein)
- DDB_G0272434 (hypothetical protein)
- DDB_G0273123 (hypothetical protein)
- DDB_G0273867 (hypothetical protein)
- DDB_G0277191 (cellulose-binding domain-containing protein)
- DDB_G0277355 (hypothetical protein)
- DDB_G0278399 (hypothetical protein)
- DDB_G0278421 (hypothetical protein)
- DDB_G0278423 (hypothetical protein)
- DDB_G0278437 (hypothetical protein)
- DDB_G0278439 (hypothetical protein)
- DDB_G0278519 (hypothetical protein)
- DDB_G0278537 (hypothetical protein)
- DDB_G0278553 (hypothetical protein)
- DDB_G0278557 (hypothetical protein)
- DDB_G0278559 (hypothetical protein)
- DDB_G0278561 (hypothetical protein)
- DDB_G0278565 (hypothetical protein)
- DDB_G0278613 (EGF-like domain-containing protein)
- DDB_G0278707 (hypothetical protein)
- DDB_G0279219 (hypothetical protein)
- DDB_G0280277 (hypothetical protein)
- DDB_G0280339 (hypothetical protein)
- DDB_G0281233 (cellulose-binding domain-containing protein)
- DDB_G0282255 (CMP/dCMP deaminase, zinc-binding domain-containing protein)
- DDB_G0282589 (hypothetical protein)
- DDB_G0282833 (hypothetical protein)
- DDB_G0284287 (hypothetical protein)
- DDB_G0284303 (cellulose-binding domain-containing protein)
- DDB_G0286373 (hypothetical protein)
- DDB_G0286649 (hypothetical protein)
- DDB_G0287611 (hypothetical protein)
- DDB_G0287641 (hypothetical protein)
- DDB_G0287821 (cellulose-binding domain-containing protein)
- DDB_G0289363 (hypothetical protein)
- DDB_G0290309 (hypothetical protein)
- DDB_G0292054 (hypothetical protein)
- DDB_G0292080 (hypothetical protein)
- DDB_G0292096 (hypothetical protein)
- DDB_G0292634 (hypothetical protein)
- DDB_G0293046 (hypothetical protein)
- ecmK (cellulose-binding domain-containing protein)
- ecmL (cellulose-binding domain-containing protein)
- pdiA (cAMP phosphodiesterase inhibitor)
- staA (cellulose-binding domain-containing protein)
- staB (cellulose-binding domain-containing protein)

GO term: extracellular matrix
A structure lying external to one or more cells, which provides structural support, biochemical or biomechanical cues for cells or tissues.
Identifier: GO:0031012
Synonyms: proteinaceous extracellular matrix
Parent terms: is a external encapsulating structure
